telomere assembly
Canis lupus familiaris, Gene Ontology annotations

A cellular process that results in the aggregation, arrangement and bonding together of a set of components to form a telomere at a non-telomeric double-stranded DNA end. A telomere is a terminal region of a linear chromosome that includes telomeric DNA repeats and associated proteins.

Identifier: GO:0032202
Synonyms: telomere formation
Parent terms: is a cellular component assembly; is a telomere organization
Child terms with annotated genes: telomere formation via telomerase (1)
Aspect: biological process
Evidence codes: IEA electronic annotation

Genes annotated directly (2):
- ACD (ACD shelterin complex subunit and telomerase recruitment factor): involved in, IEA
- TINF2 (TERF1 interacting nuclear factor 2): involved in, IEA

Further genes annotated to more specific terms (1):
WRAP53
